Insulin-resistance type B
Homo sapiens, Enrichr library Rare Diseases AutoRIF Gene Lists

Set type: genes associated with a disease
Resource: https://amp.pharm.mssm.edu/geneshot/

Genes (102):
- ANG (angiogenin)
- ICAM1 (intercellular adhesion molecule 1)
- EGFR (epidermal growth factor receptor)
- NOS2 (nitric oxide synthase 2)
- STAT3 (signal transducer and activator of transcription 3)
- UCP2 (uncoupling protein 2)
- SLC2A1 (solute carrier family 2 member 1)
- AKT2 (AKT serine/threonine kinase 2)
- REN (renin)
- ADIPOQ (adiponectin, C1Q and collagen domain containing)
- HBA1 (hemoglobin subunit alpha 1)
- GCK (glucokinase)
- APOB (apolipoprotein B)
- HMOX1 (heme oxygenase 1)
- C3 (complement C3)
- NFKBIA (NFKB inhibitor alpha)
- IL1B (interleukin 1 beta)
- NFE2L2 (NFE2 like bZIP transcription factor 2)
- PPARG (peroxisome proliferator activated receptor gamma)
- NLRP3 (NLR family pyrin domain containing 3)
- GK (glycerol kinase)
- SREBF1 (sterol regulatory element binding transcription factor 1)
- TTPA (alpha tocopherol transfer protein)
- IGF1 (insulin like growth factor 1)
- IKBKB (inhibitor of nuclear factor kappa B kinase subunit beta)
- INSR (insulin receptor)
- AKT1 (AKT serine/threonine kinase 1)
- IGF1R (insulin like growth factor 1 receptor)
- ADA (adenosine deaminase)
- CRP (C-reactive protein)
- CD14 (CD14 molecule)
- FAS (Fas cell surface death receptor)
- APOE (apolipoprotein E)
- CETP (cholesteryl ester transfer protein)
- CAD (carbamoyl-phosphate synthetase 2, aspartate transcarbamylase, and dihydroorotase)
- CD4 (CD4 molecule)
- LDLR (low density lipoprotein receptor)
- FH (fumarate hydratase)
- NOS3 (nitric oxide synthase 3)
- TYR (tyrosinase)
- GIP (gastric inhibitory polypeptide)
- PCSK9 (proprotein convertase subtilisin/kexin type 9)
- PDK1 (pyruvate dehydrogenase kinase 1)
- CCL2 (C-C motif chemokine ligand 2)
- C2 (complement C2)
- APOA1 (apolipoprotein A1)
- IL6 (interleukin 6)
- PTGS2 (prostaglandin-endoperoxide synthase 2)
- TNF (tumor necrosis factor)
- POMC (proopiomelanocortin)
- PTEN (phosphatase and tensin homolog)
- CDKAL1 (CDKAL1 threonylcarbamoyladenosine tRNA methylthiotransferase)
- TG (thyroglobulin)
- SOCS3 (suppressor of cytokine signaling 3)
- FGF21 (fibroblast growth factor 21)
- SIRT1 (sirtuin 1)
- SHBG (sex hormone binding globulin)
- LPL (lipoprotein lipase)
- CEBPA (CCAAT enhancer binding protein alpha)
- TCF7L2 (transcription factor 7 like 2)
- IRS1 (insulin receptor substrate 1)
- BAX (BCL2 associated X, apoptosis regulator)
- FOS (Fos proto-oncogene, AP-1 transcription factor subunit)
- TLR4 (toll like receptor 4)
- EBP (EBP cholestenol delta-isomerase)
- RETN (resistin)
- LEPR (leptin receptor)
- RBP4 (retinol binding protein 4)
- BRAF (B-Raf proto-oncogene, serine/threonine kinase)
- SLC2A2 (solute carrier family 2 member 2)
- CA2 (carbonic anhydrase 2)
- MTOR (mechanistic target of rapamycin kinase)
- MYC (MYC proto-oncogene, bHLH transcription factor)
- HEBP1 (heme binding protein 1)
- GLP1R (glucagon like peptide 1 receptor)
- PI3 (peptidase inhibitor 3)
- CASP3 (caspase 3)
- IDE (insulin degrading enzyme)
- CD36 (CD36 molecule (CD36 blood group))
- CDKN2A (cyclin dependent kinase inhibitor 2A)
- PGC (progastricsin)
- IAPP (islet amyloid polypeptide)
- HP (haptoglobin)
- INS (insulin)
- RELA (RELA proto-oncogene, NF-kB subunit)
- KIT (KIT proto-oncogene, receptor tyrosine kinase)
- CBL (Cbl proto-oncogene)
- SLC2A4 (solute carrier family 2 member 4)
- BAD (BCL2 associated agonist of cell death)
- CHUK (component of inhibitor of nuclear factor kappa B kinase complex)
- IL10 (interleukin 10)
- PTPN1 (protein tyrosine phosphatase non-receptor type 1)
- MAPK8 (mitogen-activated protein kinase 8)
- IRS2 (insulin receptor substrate 2)
- SCARB1 (scavenger receptor class B member 1)
- PPARGC1A (PPARG coactivator 1 alpha)
- DBP (D-box binding PAR bZIP transcription factor)
- LEP (leptin)
- TLR2 (toll like receptor 2)
- ACE (angiotensin I converting enzyme)
- IKBKE (inhibitor of nuclear factor kappa B kinase subunit epsilon)
- SRC (SRC proto-oncogene, non-receptor tyrosine kinase)
